Organism: Drosophila melanogaster
Source: Gene Ontology annotations
Aspect: molecular function
Evidence codes: IDA direct assay; ISS sequence or structural similarity

Genes annotated directly (2):
- CG7724 (uncharacterized protein): enables, ISS
- GstE14 (Glutathione S transferase E14): enables, IDA PMID:31845319

GO term: steroid Delta-isomerase activity
Catalysis of the reaction: a 3-oxo-delta(5)-steroid = a 3-oxo-delta(4)-steroid.
Identifier: GO:0004769
Synonyms: steroid D-isomerase activity
Parent terms: is a intramolecular oxidoreductase activity, transposing C=C bonds
